upon
Homo sapiens, Harmonizome dataset GeneRIF Biological Term Annotations

Set type: biological term
Association: gene-biological term associations from literature-supported statements describing functions of genes
Measurement: association by literature curation

Genes (1357):
PGR, TKTL1, RRAS, CBR1, LEFTY1, CLEC4M, HCN4, CBL, CSTB, UBE2N, PAM, NECTIN1, STMN1, HEXIM1, BPI, TLR7, BHLHA15, IL18, PIN1, FLT3, CACNA1E, MIR126, ITGAL, CMKLR1, PRKAR1A,
PDE1B, UBA1, DFFB, RTEL1, RNF168, RHOA, PHF8, HAMP, H2AX, MLH1, MAPKAP1, OPA1, PLIN2, CD47, HPGD, FAS, PREX1, RBBP8, ABCC1, SEMA3A, PLK1, GNAS, MEOX2, IL4, RALGAPA1,
HTT, MMP14, CASP3, DMTN, MIR663A, KIR2DL2, CENPA, BCL2, PDCD1, LEFTY2, BCL2L1, QSOX1, CYP2C9, ARHGEF7, RARB, ZEB2, FADD, MIR141, NOC2L, TIRAP, CABIN1, PROCR, PTPRC, SEC24C, NEK9,
PTK2, ADRA1B, MST1R, CYC1, CTNNB1, IL12A, SOX9, AKR1B1, ITGA6, CYREN, MICB, LAT, KPNA2, NOD1, CCNB1, ADAM10, SIRT2, HSPA5, CUL3, ROCK2, MAP3K2, SUPT4H1, BID, CEP164, GSTO1,
TRG, STK38, ITGA2B, TERF2, CYSLTR1, POU5F1, MDM2, ATP7B, EGLN2, TAC1, MTOR, YBX1, CD300A, LMNA, ERBB2, MPO, RPA1, NOS3, MAT1A, ETS1, PLAUR, CLEC4C, USF2, KCNA3, OSMR,
CD274, HSPA1B, CNR1, KISS1R, B2M, MCL1, FXYD2, TNFSF11, TPH2, GDNF, MET, ATF3, SLC6A4, MBD1, BIRC5, BSG, ARHGEF1, KLRK1, GABRA1, KIR2DL3, HIF1A, COPS5, F2R, IGFBP6, TREM1,
NCF4, CDK1, TNF, PPP2R2B, CTSS, VKORC1, ANGPT2, MAPK3, CALM1, RAF1, ADAMTS13, CDK8, SIRT3, LGMN, UBE3A, GRM1, SORBS2, DEFB103A, TTN, LCN2, LIG1, MSH2, TOP1, SEPHS1, SIRPA,
NR1I2, EDN1, TNFSF10, MYC, CHRNA3, TNRC6A, RAD51C, PRKCA, GRIK2, NCOA2, SRSF1, IL2RA, NGFR, SSB, KIF23, CCNG1, ITGAX, SLCO1B3, OPRM1, CYTH2, F3, INPP5D, RUNX3, UPF2, RPS6KA1,
NANOG, CGB7, DRD2, DIAPH1, CCL5, RIPK2, GNA12, XRCC6, THOP1, CD2, UGDH, TGFBI, NXF1, H2AZ1, AMY2A, L1CAM, FLT1, CLIC1, LMO2, PPARGC1A, PML, FANCD2, AJUBA, NCS1, CHSY1,
NCF2, MMP2, H3-3A, TNFAIP3, IRF2, TLR8, S1PR1, USP8, CHRNA4, YPEL3, ARR3, NCR3, PDPK1, PTPN22, CDK4, ARRB2, MIF, UBA2, AURKAIP1, TOP3A, POLR2A, TUBB3, IL23A, BTLA, ADAM15,
HLA-B, ELK1, AIRE, IGF1, MIR137, POLD3, CLTC, CYGB, CD28, NOD2, FOXO1, CXCR2, MMP9, BRAF, HSPBP1, GPS2, HGF, TRPV1, MIR146A, MAPKAPK3, UPF1, MCM7, RNU1-4, EIF2AK2, NCF1,
CAV1, C9orf72, CD40, RELB, MME, HSPA4, QPCT, MIR885, IGFBP3, RAD17, LAS1L, SUMF1, PPP2R1B, PRKCH, CD44, HNF4A, BAMBI, PURA, CLEC2D, SOCS1, LILRB5, TNFRSF10B, GRM2, STX12, BCHE,
DRD1, ICAM2, IFNAR2, NEK8, TM4SF5, AGO2, VLDLR, NFYA, IFIT3, GDF2, CSNK1E, UCP3, IL6R, MAPRE1, KLHL14, SERPINE1, EP300, TIMP1, NLRP3, NR5A2, MAPT, LILRB1, RPS6KA5, SKP2, PIP5K1A,
CCR6, PGK1, SPRED1, BTNL2, PLA2G2A, SERPINB1, JAG2, SFN, CXCR3, ERCC5, CX3CL1, S100B, SLC12A1, S100A4, CCR5, ACE, PPP4R1, GCG, PIK3CA, RHOU, PTPN11, ETV6, PRKD1, RPAIN, SOD2,
CCN2, PNPT1, SETD7, CUL4A, ITPKB, TCN2, UBE2L6, CARD11, SIRT1, NELFE, DNM1L, NFKBIA, G6PD, IGHA1, EPO, CDC7, MAPK8IP3, NOX5, S100A8, RS1, BBC3, FGL2, WNK2, GHSR, PTGDS,
PRKDC, ITGB6, EPOR, ATP2B4, ULBP2, DYNLL1, PRAM1, P4HB, GALK1, FMR1, C3, TRA, RAC1, DLL4, RDX, PHF13, PDPN, ABCB1, CD14, FGB, HTR7, PAPPA, EGF, RAD52, IBSP,
KDR, TLX3, CD46, SLC7A11, UBE2E2, CDH11, AMPD1, NTN1, PRKD2, DOT1L, JAG1, FUT3, SP1, SP3, ACAT2, GPER1, ASF1B, KCNE4, SCN5A, DNAH1, WNT9B, AVP, NELL1, MTA1, GRB2,
CAPNS1, SLC16A2, SERPINF1, ITGB2, TLR4, SYK, VIP, FGFR1, IFNA1, TF, FGF21, MTM1, CBFB, RFC1, PRR16, SREBF1, USP28, KPNA4, MAPK7, G3BP1, BST2, NOTCH1, C4BPA, SIRT6, THBS1,
UBC, NFAT5, OXT, CEACAM5, RACGAP1, F7, ANO5, RBM10, CD6, HRH4, KLRD1, MAP4K1, FGA, ITCH, BAG3, F2RL1, NHERF1, TNFRSF1B, CCR2, KPNA1, TRPC1, TXN2, UBR5, CDKN2A, HM13,
FANCL, SMC3, INCENP, CDH4, DDX3X, TGFBR2, RELA, PPIA, LAMTOR3, BIN1, RIPK1, ZBTB7C, HLA-DRB1, TAF15, SHOC2, CD1B, RASSF1, CDA, ESR2, MMP3, IFNB1, JPH2, STAT2, WNT3A, CLU,
NPM1, GCH1, NEU3, SMAD4, NOTCH3, NFATC2, ENPP1, GNA13, YAP1, NME2, APOD, THRAP3, KHSRP, AGER, CREB3L1, ERI1, TRADD, CYP24A1, STIM2, CCL26, DICER1, TSC1, MAPK8, CD4, CASP1,
NEWENTRY, ATP2B1, MUC1, VHL, CDH5, IRF1, TPX2, NEDD4L, BUB1, CTSD, PPP1R13L, PTMA, OPRK1, PECAM1, IL5, SETD1A, F9, SERPINA12, HSF1, DUSP4, AMH, OR1D2, STAT4, MIR124-1, STAT3,
LITAF, HGS, CDX2, RAP2B, DRD4, MIR124-3, PAGR1, CCNT1, CD1D, CDC25B, TGM5, SLC25A6, ABCG1, ADAM17, HBE1, MIR143, IL21, KDM6B, SLC11A2, SLC40A1, ARF1, DNM1, LDLRAP1, IL24, TCF3,
PCNA, IFN1@, RUNX1, RB1, P2RY2, CXCL12, DLGAP5, APOH, CD24, ESR1, TCF7L2, MAPK14, SELE, HSPD1, CRP, ERCC1, C2, RNF123, MICA, MIR17HG, DUSP6, UBE2D3, CD160, GNB3, EI24,
ALB, SUPT5H, SLC26A5, CASP2, ITGA2, ITGAM, SOCS3, SIGLEC7, KCNQ1, CDKN1A, AMER1, IFI16, SLC5A5, STK11, CHEK2, ORAI1, WEE1, CHUK, GABBR2, GHRL, MST1, CCN1, BCL2L11, XPA, NOTCH2,
ACADM, PPP2CA, POLI, JAK3, DLG1, MMP1, S100A9, NTRK1, RYR2, CHEK1, RALGAPA2, PHGDH, AZI2, MYOF, CXCL1, F11R, SLC5A2, TRIAP1, TBKBP1, SELL, TDP1, TRAF6, GRAMD4, HRAS, SERPINA7,
PTX3, CHRNA7, HLA-A, XIAP, HMOX1, MGMT, KLF4, PSAT1, SH2D2A, P2RY1, NR2E1, PINK1, POMC, IKBKE, CDK5R1, PKP1, EZH2, TRAF2, MIR2909, WT1, FOXO3, CYP51A1, TESPA1, LRPPRC, SLC8A1,
VDR, MSRB2, PUF60, SCARB1, MIR21, CPS1, CRYGD, MYH11, PLK3, EWSR1, ORAI2, HCK, ASF1A, TP53, STAU2, TNFSF4, NEK6, NFATC1, CDO1, SLC10A2, APC, ENPEP, TCF7, PRDM5, LTF,
PRKN, GRP, APAF1, CAT, HNRNPA2B1, RAD51, MIR146B, ANKK1, ATM, DSG1, SLC11A1, CSF2, NFKB1, CDC25C, CDK9, RNH1, TNFSF13B, CDH1, USP21, ADAMTS12, SELP, CLEC1B, STATH, ABL1, HDAC4,
BTK, UBE2L3, TNFRSF17, IL6, TNFRSF13B, SEMA4D, USF1, APOBEC3G, LILRA6, TCF12, TNIP1, EIF4G1, OAS1, ANGPT1, POLD2P1, TBP, USP15, ERCC8, CASP8, TJP2, MIR622, TNFSF12, FGF19, HDAC3, S100A11,
CRYAA, C4B, TLR1, IKBKB, HSPB2, CSNK2A1, APOA1, HMGB1, FARS2, EIF4E, SLA, ITGB1, U2AF1, S100A1, ATG16L1, SNCA, KRT18, ING1, ADM, KLB, MAP2K1, PLSCR1, ARRB1, NR4A1, DEFB103B,
CD36, DEFB4A, GP5, PMEL, MIR425, LMX1A, IL1A, RUNX2, TXN, DNMT3B, CD209, IL17F, GPC1, RPS6KA6, PEX5L, VPS4A, BECN1, SMAD2, ALAS2, PRDM2, CLEC7A, KRT8, PPP2R5D, CTTN, FCGR2A,
FSHR, GNAI1, ACYP2, KIR3DL1, SLC30A8, NPSR1, CA9, RAB27A, MIR221, ERVW-1, LRP2, SOX10, DAPK3, HABP2, MIR574, BDNF, MUS81, CD177, SIVA1, NEUROG1, PCSK9, POLH, PLA2G6, HIPK2, TBXA2R,
GAS1, FN1, HPX, CLSPN, THRB, RBM14, CEBPA, TTK, CSPG4, KCNH2, IFNAR1, SOCS4, SLC6A3, F10, FCER2, ACVR2A, BMP7, IL10, MARK4, BAG6, RMI1, PPARG, ADORA2A, FERMT2, NAGA,
SAE1, RPS6KB1, SLC12A3, THBD, TNNC1, APOE, MRTFA, SLPI, RRM2, IL17D, PTK2B, CLDN7, AUH, MYCN, CAPN3, STAT1, MDM4, DCLRE1C, KCNE1, NOTCH4, GUCY1A2, AZGP1, CLDN18, A2M, IL17A,
IKBKG, CDKN1B, MAPKAPK2, TP63, CXCL10, XRCC5, DBH, MAPK1, TGFBR1, F8, PTBP1, OGG1, MIR27B, BRD4, MTERF1, U2AF2, CEBPE, AKR1A1, HTR1A, IRF3, IFIH1, PTTG1IP, NDRG1, XPO1, PRKCQ,
EGFR, AR, TLR10, CCN6, CSK, CHRNE, CREM, PKM, DNM3, HDAC7, GRIA1, REST, ANXA6, FASLG, GABPA, AGT, PRKCD, CHRM1, ROCK1, CFL1, SLCO1B1, TANK, WNT5A, PRKCZ, PRTN3,
ADAM8, F2, KCNN4, TRB, MIR921, LRRFIP1, IRAK1, VWF, EMD, EPCAM, BRCA1, CASP6, PKD1, PALB2, OSM, MMP17, CLTA, UGT1A10, SMPD1, DRD3, PDCD1LG2, TBC1D10A, ATR, NAMPT, SAMSN1,
PTGS2, EZR, NOS1, PTTG1, TERT, RMI2, MIR22, ADRB2, KEAP1, FOXP3, BMP2, HTR2A, IL13, PAH, PLCG1, PPIP5K1, IRF7, PLAU, ELAVL1, TBK1, PRELID1, SUOX, NPY1R, IL2, BRCA2,
GSK3A, CCR7, RNASE7, TCL1A, NCAM1, DOK1, WRN, KRT5, RAB11B, TGM2, SMAD3, GC, ZFP36L1, YWHAE, PRKAR2A, ANXA5, IGF2, BAK1, SLC9A1, GATA6, CD19, CXCL16, CD34, HS3ST1, MALT1,
HSPA8, CD69, MTAP, DAXX, CD40LG, KPNA6, NEDD4, SFTPD, TGFB1, COL1A1, ITGB3, CUX1, RAB5A, AKT1, CXCR5, NMNAT2, ATF4, FAF2, SATB1, TLR9, F11, LCK, PSTPIP1, GZMB, RET,
AIF1L, DDR2, C6orf89, ICAM1, FLNA, LASP1, UXT, BTC, SHC1, TNFRSF4, IDO1, PLA2G4A, ACE2, UHRF1, CAMP, CYSLTR2, KAT5, NUP62, ARL15, TICAM1, NBN, TSC2, YY1, CRHR1, KCNJ2,
IL12B, KCNN3, NES, PPP3CA, NUCLEOLIN, MAP2K3, GLRA1, ARF6, FGF1, EEF2K, LTB4R, MIR200B, MAVS, XRCC3, LACRT, FYN, PRDX6, FBXW7, TNIP2, VPS4B, CALCRL, CD83, VIM, VCAM1, CBS,
UBTF, SNAP23, NFIX, LRP1, KAT8, ZAP70, HTRA2, PDGFRB, CDK5, SDC1, EPB41, GSTP1, PNPLA3, CMPK1, FOXL2, IFNG, BMI1, ECT2, S100A7, VTN, PYCARD, KCNK18, CDT1, DDC, APOA4,
OMA1, TEK, CD9, CD81, ABCC3, GMNN, E2F1, NRF1, HSP90AB1, MAP2K6, LEP, PDHA2, STING1, BRAP, MSN, PPP2R5A, BRSK1, RIGI, TRPA1, SIM2, CXCL8, CTBP1, KLF6, RCN3, PPL,
TRIM14, MTHFR, PMAIP1, CASP9, KRAS, P2RY12, CES1, ENAH, ITGA3, BAX, TNIP3, GTF2A1L, TDG, NFKBIZ, DUSP3, AXIN1, SPINK1, BAG1, HBG1, RICTOR, PYGM, BMPR1A, TXNIP, SRF, SLC6A2,
EPHA2, TNFSF8, POLR1G, TMEM109, DDB2, EIF2AK3, MC4R, CSF3, CBX8, NFE2L2, PARP1, CFH, NHERF2, NR1H2, BMAL1, SMPD3, FOSL1, HIRA, LRP6, CEBPB, PER2, TRIM24, SPI1, TLR3, FGD4,
JUP, JAK2, ITGA1, FFAR4, SRR, IL1B, AKR1B10, LGALS9, STIM1, APP, ERCC6, CKAP4, FYB1, EVPL, FANCI, SPTBN1, APEX1, FCGR1A, GBA1, MIRLET7A1, GABBR1, ADRA1A, CDC45, NUP88, ICOS,
CHRNA5, MIR365A, GHR, CEP192, ADORA2B, CRH, UBE2T, ADCY2, STX1A, FCRL5, PROC, AQP3, ILF3, MSH6, TYMP, RALA, KIT, PLCH1, CAPN10, PPP2R1A, MYO18B, KDM3A, PON1, BIRC2, ARID3A,
PRPF19, FLVCR1, BLM, KRT14, TYMS, IGF1R, SPAG5, PTPN1, LPCAT2, VAMP7, AURKB, FOS, UGT2B7, ACP1, DNM2, PIDD1, PEA15, TLX1, CTCF, HSPB1, DLG2, MIR124-2, ITGA5, CTCFL, AREG,
HSPA1A, CCL2, PPP1R1B, ANXA2, HOXA10, XPC, DUSP1, RPS6KA2, LYZ, POT1, CHGA, ERBB4, ENG, CNIH1, GGA3, MLXIP, FLOT1, RAD50, PTPN6, BAD, GTF2F1, TLN1, EPHB4, BNIP3, ACAA1,
SMARCA4, TSC22D3, SREBF2, TAP1, BTRC, SUPT16H, GSK3B, CASR, SRC, LDLR, IGFALS, TNFRSF1A, SUMO1, OPRD1, FHL1, CSF1R, GNRH1, KITLG, CYP2B6, TARDBP, DOK5, INSR, CD247, HMMR, CD1C,
MDH1, CX3CR1, MAGI1, CXCR4, WNT2B, NR4A2, HMGCL, AURKA, PABPC1, PRNP, WAS, UBE2D1, PDCD5, CYP19A1, PTPA, IL3RA, IRF9, CXCR1, SPTA1, VEGFA, KLRC1, CTNND1, NUP153, ENTPD1, MAX,
PDCD6IP, DIO2, STUB1, TLR2, CCL3, HFE, H2AB2, HDAC1, JUN, INTS6, PTEN, CDK19, CCND1, BDKRB2, HDC, CD55, HSH2D, NR1H3, TP73, TRAF3IP2, EGR1, MMP25, CD63, MIR10A, FEN1,
HCAR2, LGALS2, FCGR2B, COMT, GZMH, MAP4K5, SNX4
